microRNA set: neuroligin clustering involved in postsynaptic membrane assembly (GO:0097118)
Species: Mus musculus
Database: miEAA, GO Annotations indirect mature

microRNAs (13):
mmu-miR-3074-2-3p, mmu-miR-297b-5p, mmu-miR-592-5p, mmu-miR-136-5p, mmu-miR-17-5p, mmu-miR-3572-3p, mmu-miR-297a-5p, mmu-miR-129-5p, mmu-miR-30e-5p, mmu-miR-297c-5p, mmu-miR-758-3p, mmu-miR-669n, mmu-miR-669b-5p
